Organism: Mus musculus
Source: miEAA, miRBase Seed family mature

microRNAs (2):
- mmu-miR-1970
- mmu-miR-1970c-5p

microRNA set: GUGUCAC
